Organism: Homo sapiens
Source: CellMarker 2.0
Tissue: Undefined
Condition: Colorectal cancer liver metastasis

Marker genes (1):
- CD4 (CD4 molecule): experiment (PMID 34417225)

Cell type: CD4 T cell, Undefined, Colorectal cancer liver metastasis
Papers: Spatiotemporal Immune Landscape of Colorectal Cancer Liver Metastasis at Single-Cell Level. Cancer discovery 2021 (PMID 34417225)
